# mRNA polyadenylation (GO:0006378)

Organism: Caenorhabditis elegans
Source: WormEnrichr library GO Biological Process AutoRIF Predicted zscore
Set type: genes predicted for the term from their co-expression with genes already linked to it

Genes (200):
acly-2, acs-13, acs-19, acs-4, aka-1, B0432.8, bath-40, bris-1, C01F1.6, C06A1.4, C10G11.6, C27C12.3, C27D9.1, C50E3.5, car-1, cbd-1, cdc-48.1, ced-3, cept-2, cey-2, cey-3, cgh-1, chc-1, chs-1, clk-2,
cpar-1, cpb-3, cpg-1, cpg-2, cye-1, cyld-1, cyp-31A2, D1044.6, dab-1, dagl-2, daz-1, deps-1, dgtr-1, efr-3, egg-1, egg-2, egg-3, egg-6, eif-2A, elli-1, F19B10.5, F26G1.1, F31F6.1, F31F6.2, F31F6.3,
F33G12.3, F41H10.3, F43D2.2, F45F2.10, F54E12.2, F55A11.7, F56C9.10, F56C9.6, gfat-1, gfat-2, gla-3, gld-1, gld-3, gld-4, gldi-2, gldi-5, gln-5, glp-1, gtbp-1, gyg-2, hpo-40, hrde-1, hrpk-1, hxk-1, ikke-1,
ima-2, inpp-4B, ints-2, K09E3.7, K11H3.4, K12D12.5, kca-1, kin-4, larp-5, lin-36, lin-41, lin-45, lip-1, lotr-1, M106.2, maco-1, maph-1.2, marc-3, meg-1, memi-1, memi-2, memi-3, mex-1, mex-5, mex-6,
mip-1, mip-2, mre-11, mrp-4, mrp-7, nefr-1, nemp-1, nos-1, nos-3, npp-12, npp-14, npp-7, npp-9, nprt-1, nte-1, ntl-2.2, num-1, oma-2, oops-1, osta-3, par-3, parp-1, perm-1, pgap-1, pipp-4P,
pitr-1, plk-3, pod-1, ppm-1.A, ptc-1, ptr-2, puf-10, puf-11, puf-3, puf-5, puf-6, puf-7, puf-8, pup-2, pygl-1, R04D3.3, R06C7.2, R10H10.7, R119.1, rad-54.L, rev-3, rme-2, rmh-1, rml-1, rnp-8,
rpn-1, rskn-1, samp-1, scav-2, sel-5, skn-1, slfl-5, slmp-1, spn-4, sqv-5, sqv-7, sumv-1, sun-1, szy-4, T07C4.3, T09F3.2, T11G6.5, T19B4.5, T21B10.3, T23B12.6, T24D1.3, tbc-20, tcc-1, trcs-2, uba-1,
ubxn-3, ubxn-6, ufd-3, usip-1, usp-4, vps-35, W06B4.1, wago-1, wago-4, wdr-5.3, wee-1.3, xnd-1, Y41D4B.4, Y43E12A.3, Y50D7A.8, Y56A3A.16, Y57A10A.31, Y59A8B.21, Y65A5A.2, zif-1, ZK616.5, ZK688.5, ztf-20, zwl-1, zyg-11
